Organism: Homo sapiens
Source: ChEA3 tissue library, all tissues
Content: genes co-expressed with the factor in samples of this tissue

Co-expressed genes (300):
RPL19P18, CHRNE, GJA4, FAM25A, EEF1E1P1, TIE1, DLL4, DGCR6, HSPA1A, SOX18, RASIP1, LEFTY1, CDH5, ECSCR, BCL6B, ACVRL1, LEFTY2, LCN2, CYP26A1, FGF17, CLDN16, PRB1, APLN, CLEC14A, FAM43A,
MMRN2, KRT16P1, ESAM, ROBO4, PDGFB, CD93, PCDH12, C2CD4B, PRODH, PTPRB, MCAM, TMEM125, RPS21, AP2A2, AFAP1L1, HSPG2, SLC4A9, PECAM1, LMO2, ARHGEF15, HYAL2, RASD1, NPPB, PLXND1, ECE1,
KRT16P3, MYCT1, VWF, PIN4P1, DIPK2B, FLT1, PRB2, RP11-421N8.1, TEK, ADGRL4, APOL1, NPR1, ALX3, COL4A2, DOCK6, LTBR, RP11-794P6.2, RHEX, PAX8, FLT4, FGD5, RNASET2, IER5L, NOTCH4, RNF8,
PLVAP, ADAMTS1, NHERF2, NBEAP3, SOX7, LTO1, GSC, RP4-665N4.4, CASP12, PRRX2, MYADM, JUN, RP1-303A1.1, KDR, COL18A1, LYVE1, SLPI, ZNF316, CDR2L, MRAP, TM4SF18, JAG2, HUS1B, TEAD2, LAMA4,
ADGRF5, RP11-598D12.4, EDN1, OVGP1, HHIP, EFEMP1, RP11-400G3.5, SELE, FOXQ1, SMAD6, COL4A1, MFSD2A, FZD4, SEMA3G, SHANK3, SERPINH1, ANGPT2, CALCRL, RAMP2, HSPD1P8, SNAI1, TGM7, CLDN5, OR2H2, VTCN1,
LIMS4, TCIM, SYNGR2, BASP1P1, AC255361.1, P3H2, GATA6, ADAMTS8, LDB2, MECOM, TOB2, HSPA2, LAPTM4B, CCDC134, ITM2A, CYB5R2, NOS3, RHOB, CER1, ZFP36L1, GAS2L1P2, CRLF2, RP11-259P15.3, TP53I11, CTD-2535L24.2,
AC018804.6, FERMT2, EGFL7, PRCP, AVPR1B, JCAD, COLEC12, DLX5, EXOC3L1, RBMS2, CLDN3, BMP6, PTMA, PGPEP1, SMIM45, CHST2, ESM1, DENND2C, EDA, SLC44A3-AS1, ARAP3, MFSD6L, TFPI2, RAPGEF3, EPHA2,
FOXS1, ATP6V1B1, CFAP52, PALMD, SAP30L, HSPA12B, SNRPGP8, TSPAN14, GLUD2, EPAS1, THSD1, KLK8, TLE2, VWFP1, ADAMTS9, NR4A1, ADGRF1, SPINK8, CDC42EP2, CCKBR, EPHB4, ST13P13, ZNF587P1, FGF18, LRIG3,
PDGFRL, TGFBR2, FBLIM1, RHOJ, SH2B2, TUBBP2, SLCO2A1, WNT7A, RHOBTB3, LAMC1, RAC1P2, DCHS1, APLP2, LAMB1, AC007192.4, GPR4, INPPL1, PDE9A, DEPP1, DNAJB4, GPR78, ARHGAP29, PYY, GNG11, ELF3,
GALNT18, VWA3A, DKK4, EME1, C7orf57, ATP1B1P1, CD81, ZNF552, TREH, CLDN7, IGFBP7, LDLRAD2, SCARF1, PTPRM, TMEM184B, WWC1, TSPAN15, RP11-567O18.1, RHBDL2, SLC2A4RG, S100A6, SPRY1, UNC5B, ZNF257, GPX6,
ZRSR2, PCDH1, MMRN1, PROCR, MED11, ENG, RASGRP3, PGAP6, HS3ST6, EFNB2, TCEAL9, INSL5, FOXL2, ADCY4, PDCL3P6, INMT-MINDY4, DNAAF6, GPRC5C, DOCK1, BOLA2, CDC42BPB, PXDN, TMEM186, PODXL, CTD-3105H18.16,
NKX6-2, PLXNA2, RP1-292B18.1, TDRD10, CEBPD, COMMD5, HSPB1, LRRIQ3, RASAL1, PLSCR1, ARHGAP23, CRIP2, RHOC, HTR1B, CH507-42P11.8, NID1, KRT27, CCM2L, PPFIBP1, ID3, AC104389.1, LIFR, GASK1B, RGS3, TLX3

Transcription factor: SOX17 (SRY-box transcription factor 17)
